growth plate cartilage chondrocyte growth
Mus musculus, Gene Ontology annotations

The growth of a growth plate cartilage chondrocyte, where growth contributes to the progression of the chondrocyte over time from one condition to another.

Identifier: GO:0003430
Synonyms: growth plate cartilage chondrocyte hypertrophy
Parent terms: is a chondrocyte hypertrophy; is a developmental growth involved in morphogenesis; part of growth plate cartilage chondrocyte development
Aspect: biological process
Evidence codes: IMP mutant phenotype

Genes annotated directly (6):
- Cst5 (cystatin D): involved in, IMP (part of endochondral ossification; part of bone mineralization; part of calcium ion homeostasis; occurs in growth plate cartilage chondrocyte) PMID:16680148
- Ctdspl2 (CTD small phosphatase like 2): involved in, IMP PMID:38886174
- Ext1 (exostosin glycosyltransferase 1): acts upstream of or within, IMP (part of endochondral ossification; part of bone trabecula morphogenesis) PMID:23958822
- Rarg (retinoic acid receptor, gamma): involved in, IMP PMID:19389355
- Sox9 (SRY (sex determining region Y)-box 9): involved in, IMP PMID:22421045
- Tgfbr2 (transforming growth factor, beta receptor II): acts upstream of or within, IMP PMID:21420963
